Disease: pneumoconiosis
Species: Xenopus tropicalis
Database: Alliance of Genome Resources disease annotations
Description: An interstitial lung disease that is caused by the inhalation of dust.
Identifier: DOID:10316
Synonyms: pneumoconioses
Parent terms: is a interstitial lung disease; is a Lung Injury; is a Occupational Diseases
Child terms with annotated genes: asbestosis (5); berylliosis (21); silicosis (27)
Evidence codes: IEA electronic annotation

Associated genes (8):
- cat.2 (catalase, gene 2): marker via orthology, IEA based on CAT (Hsa)
- mhc2-dab (major histocompatibility complex, class II, DA beta): implicated via orthology, IEA based on HLA-DQB1 (Hsa)
- hspa1l (heat shock protein family A (Hsp70) member 1 like): implicated via orthology, IEA based on HSPA1B (Hsa), HSPA1L (Hsa)
- hsp70 (heat shock 70kDa protein): implicated via orthology, IEA based on HSPA1B (Hsa), HSPA1L (Hsa)
- cat.3 (catalase, gene 3): marker via orthology, IEA based on CAT (Hsa)
- ctss (cathepsin S): marker via orthology, IEA based on CTSS (Hsa)
- hspa1b (heat shock protein family A (Hsp70) member 1B): implicated via orthology, IEA based on HSPA1B (Hsa), HSPA1L (Hsa)
- cat (catalase, gene 1): marker via orthology, IEA based on CAT (Hsa)

Further genes annotated to more specific terms (51):
ephx1, LOC100494525, gstm1, marco, ccr2, LOC100495695, cd36, LOC100497039, LOC100495215, kif3a, tnc, LOC101731430, LOC100492966, LOC101731445, LOC100492134, LOC100497914, LOC100497762, mmp13l, rtel1, ift88, LOC105945166, egr1, arg1, arpc2, tert,
LOC108646250, LOC100496876, eln1, prkcb, LOC101733331, LOC100485233, LOC100485074, LOC105946059, c3, tnf, tgfb1, LOC101734099, LOC101733623, XB5763442, LOC100491968, btnl8, btn2a1, cd36l, LOC101733573, nos2, ctla4, hmox1, LOC101733514, hnrnpa3, LOC100497195,
LOC100496798
